Organism: Homo sapiens
Source: Harmonizome dataset GO Molecular Function Annotations 2025
Set type: molecular function
Association: gene-molecular function associations from curated gene annotations
Measurement: association by literature curation

Genes (10):
PIK3C2G, PIK3CA, ATM, PIK3C3, PIK3C2B, PIK3R3, CLSTN1, PIK3C2A, PIK3CG, PIK3CB

Set: 1-phosphatidylinositol-3-kinase activity
Catalysis of the reaction: 1-phosphatidyl-1D-myo-inositol + ATP = a 1-phosphatidyl-1D-myo-inositol 3-phosphate + ADP + 2 H(+). (Gene Ontology, GO_0016303)
Link: http://amigo.geneontology.org/amigo/term/GO:0016303
